GO term: apyrase activity
Species: Homo sapiens
Database: Gene Ontology annotations
Description: Catalysis of the reaction: a ribonucleoside 5'-triphosphate + 2 H2O = a ribonucleoside 5'-phosphate + 2 phosphate. This reaction consists of two distinct successive phosphate-releasing steps, with NDPs as intermediates. Apyrases are active against both di- and triphosphate nucleotides (NDPs and NTPs) and hydrolyze NTPs to nucleotide monophosphates (NMPs).
Identifier: GO:0004050
Parent terms: is a pyrophosphatase activity
Aspect: molecular function
Evidence codes: EXP inferred from experiment; IDA direct assay; IEA electronic annotation

Genes annotated directly (4):
- ENTPD1 (ectonucleoside triphosphate diphosphohydrolase 1): enables, EXP PMID:8529670; EXP PMID:8626624; EXP PMID:8955160; EXP PMID:8996251; 1 more
- ENTPD2 (ectonucleoside triphosphate diphosphohydrolase 2): enables, IDA PMID:10510450; IDA PMID:12888562; IDA PMID:16101300; IDA PMID:18404504; 1 more
- ENTPD3 (ectonucleoside triphosphate diphosphohydrolase 3): enables, IDA PMID:10231536; IDA PMID:11300774; EXP PMID:15966724; IDA PMID:9675246; 1 more
- ENTPD8 (ectonucleoside triphosphate diphosphohydrolase 8): enables, IDA PMID:16752921; IDA PMID:17095758; IDA PMID:17603550; IEA
